ZNF296 (zinc finger protein 296)
Homo sapiens, ChEA3 tissue library, urinary

Content: genes co-expressed with the factor in samples of this tissue

Co-expressed genes (300):
PRR7, H2AX, AKT1S1, PPP6R1, TTLL12, SF3A2, RNF126, NCLN, OTX1, KHSRP, RAVER1, REEP4, ADAT3, CSK, STRN4, ZC3H3, SMPD4, PRCC, SCRIB, INCENP, DCAF15, PLK1, NACC1, CC2D1A, TMEM201,
SH3GL1, SETD1A, SIGMAR1, TMEM250, MEN1, HCFC1, KLF16, FBXL6, AP3D1, ZNF777, PTBP1, GATAD2A, TRIM28, MAP2K2, PIK3R2, ARHGAP39, SART1, SGTA, REXO1, HNRNPUL1, NOC4L, MYPOP, ZC3H18, BCL2L12, GMEB2,
UBE2S, GTF3C5, CIZ1, KCTD5, U2AF2, SPINDOC, TACC3, CSNK1G2, FZR1, MYBL2, PKMYT1, DNAAF5, MED26, IRAK1, PSMD3, AGAP3, CCDC97, SAC3D1, PRR14, BRME1, TELO2, KLC2, DDX54, CHERP, FBRS,
CDT1, ELK1, RANGAP1, THOP1, RECQL4, TP73, WRNIP1, VARS1, FNDC10, BOP1, MED25, CA5BP1, LMNB2, NDOR1, ZNF668, ATXN2L, BICRA, CPSF1, NUP62, POM121, DDX39A, TRABD, CHAF1A, HROB, TROAP,
HSF1, CNOT3, FBXW9, GRK6, ZDHHC18, PPAN, ZNF787, TMUB1, INTS1, BAG6, TUBG1, KIFC1, UBQLN4, CFAP119, TCF3, ARMC6, UBALD2, MRPL4, POLD1, SF3A1, FBXL19, PAQR4, FARSA, PRICKLE3, TOMM40,
MTA2, TFDP1, ATAD3A, EPOP, SMARCA4, ENTREP3, MAP7D1, SRP9P1, MEPCE, CDC37, GTSE1, E2F1, MAZ, CDC20, DNMT1, KMT5A, TEDC1, DPP9, CEP131, SRRT, TRIM11, C19orf73, EMD, NELFA, TBC1D10B,
ADISSP, WDR5, TCF19, NOC2L, RAD54L, ANKRD13B, POM121C, PELP1, KPTN, YTHDF1, EIF4G1, TIGD3, SLC25A22, RBM10, ZNF865, RGS19, SAMD1, CARM1, AMH, MAP6D1, RAD23A, NUP188, BORCS8-MEF2B, OAZ1, PACSIN3,
RPUSD1, RANBP3, NELFB, BYSL, PIAS4, NKX3-2, ADRM1, GSK3A, TBL3, RNPEP, MICALL1, RCE1, SRM, PPP4C, PPRC1, APEX2, KIF22, ZNF408, SF3B4, HGH1, FANCG, DOLPP1, DDA1, ACD, CNNM4,
ZNF213, WNK2, ATP13A1, PCNX3, PRRC2A, FOXM1, SNAPC4, C9orf40, NXPH4, SAPCD2, CTU2, UPF1, CDCA8, NT5DC2, IPO4, CDCA5, CHTF18, TUBB4B, POLRMT, CSNK1E, NOP2, ASF1B, CDC34, PUSL1, ZDHHC12,
INTS5, PIDD1, UBE2O, B4GALT2, MTA1, SAP130, CTB-50L17.10, HRAS, FASN, MCM5, RP5-994D16.12, IFRD2, RPS15, CCDC86, CANT1, PRPF19, XRCC3, ZNF282, SNRPA, AXIN1, SCAF1, NCDN, RBM14, DAXX, RUVBL2,
HSPBP1, FRAT1, POMGNT2, TCOF1, KRI1, RELL2, EIF3B, DHX37, WIZ, UHRF1, SLC27A4, NKX2-8, TRAF7, PPP2R5D, SACK1D, PKN3, DDX49, BAK1, LRRC26, KEAP1, DPF1, SMARCD2, RP11-565P22.6, DUS3L, TMEM11,
RTL8A, NRM, PRMT2IP, STIP1, TAB1, PPP1R14B, SF1, TOR2A, TRMT61A, VPS37C, UBE2J2, KATNB1, SHKBP1, TONSL, AC004951.5, PRKCSH, DHX34, ALG3, DHX16, MRPL38, STK11, TECR, LHX2, TK1, ARHGDIA
